Organism: Arabidopsis thaliana
Source: Gene Ontology annotations
Aspect: biological process
Evidence codes: IMP mutant phenotype

Genes annotated directly (1):
- AT3G56250 (uncharacterized protein): involved in, IMP PMID:38830897

Further genes annotated to more specific terms (2):
- AT3G14190 (uncharacterized protein)
- ESP

GO term: regulation of sister chromatid cohesion
Any process that modulates the frequency, rate or extent of sister chromatid cohesion.
Identifier: GO:0007063
Parent terms: is a regulation of cell cycle process; is a regulation of chromosome organization
Regulates: regulates sister chromatid cohesion
Child terms with annotated genes: regulation of maintenance of sister chromatid cohesion (1); positive regulation of sister chromatid cohesion (2); regulation of centromeric sister chromatid cohesion (1)
